Organism: Homo sapiens
Source: Harmonizome dataset Pathway Commons Protein-Protein Interactions
Set type: interacting protein
Association: protein-protein associations from low-throughput or high-throughput protein-protein interaction data
Measurement: association by data aggregation

Genes (4):
ABCA1, APOA1, APOA2, APOE

Set: PLTP
phospholipid transfer protein. The protein encoded by this gene is one of at least two lipid transfer proteins found in human plasma. The encoded protein transfers phospholipids from triglyceride-rich lipoproteins to high density lipoprotein (HDL). In addition to regulating the size of HDL particles, this protein may be involved in cholesterol metabolism. At least two transcript variants encoding different isoforms have been found for this gene. [provided by RefSeq, Jul 2008] (NCBI Entrez Gene Database, 5360)
Link: http://www.ncbi.nlm.nih.gov/gene/5360
